negative regulation of cellular response to insulin stimulus (GO:1900077)
Mus musculus, miEAA, GO Annotations indirect mature

microRNAs (50):
- mmu-miR-139-5p
- mmu-miR-295-3p
- mmu-miR-302b-3p
- mmu-miR-1195
- mmu-miR-5107-5p
- mmu-miR-449b
- mmu-miR-1897-5p
- mmu-miR-804
- mmu-miR-34b-5p
- mmu-miR-129-5p
- mmu-miR-759
- mmu-miR-298-5p
- mmu-miR-5135
- mmu-miR-212-3p
- mmu-miR-5125
- mmu-miR-3102-5p
- mmu-miR-139-3p
- mmu-miR-3057-5p
- mmu-miR-207
- mmu-miR-132-3p
- mmu-miR-3110-5p
- mmu-miR-105
- mmu-miR-34c-5p
- mmu-miR-29a-3p
- mmu-miR-692
- mmu-miR-1199-5p
- mmu-miR-467b-5p
- mmu-miR-3089-5p
- mmu-miR-709
- mmu-miR-17-5p
- mmu-miR-302d-3p
- mmu-miR-302a-3p
- mmu-miR-291a-3p
- mmu-miR-343
- mmu-miR-1896
- mmu-miR-712-5p
- mmu-miR-1894-5p
- mmu-miR-34a-5p
- mmu-miR-27b-3p
- mmu-miR-1938
- mmu-miR-294-3p
- mmu-miR-665-3p
- mmu-miR-146a-5p
- mmu-miR-449c-5p
- mmu-miR-546
- mmu-miR-425-5p
- mmu-miR-27a-3p
- mmu-miR-7b-5p
- mmu-miR-323-5p
- mmu-miR-449a-5p
